GO term: organelle disassembly
Species: Homo sapiens
Database: Gene Ontology annotations
Description: The disaggregation of an organelle into its constituent components.
Identifier: GO:1903008
Synonyms: organelle degradation
Parent terms: is a organelle organization; is a cellular component disassembly
Child terms with annotated genes: ribosome disassembly (47); cytoplasmic stress granule disassembly (7); spindle disassembly (3); cilium disassembly (6); Golgi disassembly (5); lipid droplet disassembly (7)
Aspect: biological process
Evidence codes: IDA direct assay; IEA electronic annotation; IMP mutant phenotype; ISS sequence or structural similarity

Genes annotated directly (4):
- PLAAT3 (phospholipase A and acyltransferase 3): involved in, ISS; IEA
- DYRK3 (dual specificity tyrosine phosphorylation regulated kinase 3): involved in, IDA PMID:29973724
- PLAAT1 (phospholipase A and acyltransferase 1): involved in, ISS
- KIF9 (kinesin family member 9): involved in, IMP PMID:21119006

Further genes annotated to more specific terms (72):
TCF25, MCTS1, MTRFR, SKIC3, PLIN2, RNF14, GIGYF2, DENR, AURKA, UFL1, CDK5RAP3, TRIP4, RACK1, USP10, KIF5B, PTRH1, UFSP2, EIF4E2, KLHDC10, CCDC66, RRP7A, STX5, MTRES1, GFM2, ASCC2,
GOLGA2, RNF25, SAYSD1, PRKAA1, GTPBP6, ASCC3, ABCE1, DDRGK1, GCN1, PRKAA2, MRPL58, NPLOC4, SPAST, TRNT1, ELAC1, NEDD9, PNPLA2, AFG2B, VCP, MRRF, SKIC8, SKIC2, EIF2D, LTN1, VRK1,
FAF2, HDAC6, CDK1, RNF10, RCHY1, UFD1, KAT5, KLC1, NEMF, CUL2, PELO, KIF19, CHKA, PLIN3, ANKZF1, PLK3, ZNF598, TRIM21, MTIF3, ZFAND1, HBS1L, MTIF2
